Organism: Homo sapiens
Source: DisGeNET, all sources
Class: Anatomical Abnormality

Score 0.1 to 0.3 (28):
COL1A2 COMP FBN1 FGD1 GRIA3 HRAS KRAS NRAS PTEN SKI SLC6A9 LTBP4 CTDP1 AP4M1 TRIP11 AP4B1 AP4S1 MAN1B1 AP4E1 PHIP MCOLN1 XYLT1 CDT1 CANT1 ANO5
TMEM256 SH3PXD2B TMEM256-PLSCR3

Score below 0.1, mostly text-mined (4):
- ACLY (ATP citrate lyase)
- ADRB2 (adrenoceptor beta 2)
- COL5A1 (collagen type V alpha 1 chain)
- FTO (FTO alpha-ketoglutarate dependent dioxygenase)

Disease: Genu recurvatum
UMLS: C0546964
